phosphatidylinositol 3-kinase binding (GO:0043548)
Rattus norvegicus, miEAA, GO Annotations indirect mature

microRNAs (13):
rno-let-7a-5p rno-miR-1-3p rno-miR-139-5p rno-miR-181c-5p rno-miR-181d-3p rno-miR-199a-5p rno-miR-27a-3p rno-miR-29a-3p rno-miR-30a-5p rno-miR-320-3p rno-miR-34a-3p rno-miR-34a-5p rno-miR-378a-3p
